# meiotic sister chromatid cohesion, centromeric

Organism: Xenopus tropicalis
Source: Gene Ontology annotations
Aspect: biological process
Evidence codes: IBA biological aspect of ancestor; IEA electronic annotation

The cell cycle process in which centromeres of sister chromatids are joined during meiosis.

Genes annotated directly (1):
- meikin (meiotic kinetochore factor): acts upstream of or within, IEA

Genes annotated directly: involved in, IBA (4):
- bub1b (BUB1B, mitotic checkpoint serine/threonine kinase)
- ppp2r1a (protein phosphatase 2 regulatory subunit A, alpha)
- bub1 (BUB1 mitotic checkpoint serine/threonine kinase)
- ppp2r1b (protein phosphatase 2 regulatory subunit A, beta)

Identifier: GO:0051754
Synonyms: centromeric meiotic sister chromatin cohesion; meiotic sister chromatid cohesion at centromere; sister chromatid cohesion at centromere at meiosis I
Parent terms: is a meiotic sister chromatid cohesion; is a centromeric sister chromatid cohesion
